Organism: Caenorhabditis elegans
Source: TF2DNA, genes with a predicted binding site upstream (part 2 of 4)

Predicted targets, continued:
F09G8.10, F09G8.5, F10A3.11, F10A3.16, F10C1.1, F10C1.3, F10C1.8, F10C1.9, F10C2.7, F10D11.2, F10D11.5, F10D2.10, F10D2.12, F10D7.4, F10E7.1, F10E7.2, F10E7.5, F10E9.1, F10E9.11, F10E9.2, F10E9.3, F10E9.7, F10G2.1, F10G2.2, F10G2.4,
F10G2.7, F10G7.10, F10G7.6, F10G7.9, F10G8.9, F11A1.2, F11A10.5, F11A10.6, F11A5.15, F11A5.17, F11A5.6, F11A6.15, F11C1.10, F11C1.4, F11C1.9, F11C3.1, F11D11.21, F11D11.3, F11D11.6, F11D5.1, F11D5.5, F11D5.6, F11D5.7, F11E6.10, F11E6.4,
F11E6.6, F11E6.8, F11E6.9, F11F1.1, F11G11.13, F11G11.14, F11G11.5, F12A10.1, F12A10.8, F12A10.9, F12D9.2, F12E12.12, F12E12.2, F12E12.3, F13A2.10, F13A2.2, F13A2.3, F13A2.6, F13A2.9, F13A7.12, F13A7.14, F13A7.7, F13B12.1, F13B12.2, F13B12.3,
F13B12.7, F13B6.1, F13B6.3, F13B9.2, F13C5.1, F13C5.5, F13D11.3, F13D11.4, F13D2.1, F13E6.1, F13E9.13, F13E9.16, F13E9.5, F13G3.10, F13G3.12, F13G3.7, F13H10.1, F13H10.3, F13H10.5, F13H10.6, F13H6.4, F13H8.1, F13H8.11, F13H8.12, F13H8.6,
F13H8.8, F14B4.1, F14B6.2, F14B6.3, F14B6.6, F14B8.6, F14D2.11, F14D2.15, F14D2.5, F14D2.7, F14D2.8, F14D7.14, F14D7.8, F14D7.9, F14F3.4, F14F3.5, F14F7.4, F14F7.7, F14F8.14, F14F9.3, F14F9.5, F14F9.8, F14H12.17, F14H12.2, F14H12.3,
F14H12.8, F14H3.12, F14H3.14, F14H3.15, F14H3.3, F14H3.9, F14H8.8, F15A4.10, F15A4.2, F15A8.1, F15B9.11, F15B9.6, F15D3.5, F15D3.9, F15E6.3, F15E6.4, F15E6.5, F15E6.6, F15E6.9, F15G9.1, F15G9.2, F15H10.10, F15H10.12, F15H10.5, F15H10.8,
F15H9.1, F16A11.1, F16B12.1, F16B12.5, F16B12.7, F16B3.2, F16B3.3, F16B4.2, F16B4.3, F16B4.7, F16C3.1, F16C3.2, F16C3.3, F16C3.4, F16D3.6, F16F9.1, F16G10.1, F16G10.10, F16G10.13, F16G10.15, F16G10.2, F16G10.3, F16G10.6, F16G10.9, F16H6.5,
F16H6.6, F16H6.7, F16H6.8, F17A2.13, F17A2.4, F17A9.4, F17A9.5, F17B5.1, F17B5.10, F17B5.6, F17B5.8, F17C11.1, F17C11.11, F17C11.12, F17C11.4, F17C8.9, F17E5.2, F17E9.15, F17E9.16, F17E9.2, F17E9.3, F17E9.4, F17H10.1, F17H10.2, F17H10.4,
F18A1.1, F18A1.7, F18A11.2, F18A11.3, F18A11.5, F18A12.2, F18C5.10, F18E2.15, F18E3.10, F18E3.13, F18E9.4, F18E9.7, F18E9.8, F18G5.1, F18G5.5, F18G5.6, F18H3.4, F19B10.1, F19B10.10, F19B10.11, F19B10.4, F19B10.5, F19B2.5, F19B2.6, F19C6.2,
F19C6.3, F19C6.5, F19C7.2, F19C7.4, F19C7.5, F19F10.1, F19F10.11, F19F10.8, F19G12.1, F19G12.10, F19G12.11, F19G12.2, F19G12.8, F19G12.9, F19H6.6, F20A1.2, F20A1.6, F20B10.3, F20B6.7, F20B6.9, F20C5.5, F20C5.6, F20C5.7, F20D12.7, F20D6.11,
F20D6.2, F20D6.6, F20D6.8, F20E11.17, F20E11.5, F20E11.7, F20G2.2, F20G2.3, F20G2.5, F20G2.6, F20G4.2, F20H11.1, F21A3.2, F21A9.2, F21C10.1, F21C10.10, F21C10.11, F21C10.13, F21C10.4, F21C10.6, F21C10.7, F21C10.9, F21C3.7, F21D12.2, F21D5.3,
F21D5.4, F21D5.5, F21D5.6, F21D5.7, F21D5.9, F21D9.1, F21D9.11, F21D9.4, F21F12.1, F21F3.2, F21F3.6, F21F3.7, F21F8.5, F21G4.3, F21G4.5, F21H12.2, F21H7.12, F22B3.7, F22B5.10, F22B5.4, F22B5.5, F22B5.6, F22B7.1, F22B7.9, F22B8.3,
F22B8.7, F22D3.5, F22D6.15, F22D6.8, F22D6.9, F22E12.1, F22E5.13, F22E5.17, F22E5.21, F22E5.6, F22E5.7, F22E5.9, F22F4.4, F22F4.5, F22F7.7, F22G12.4, F22G12.8, F22H10.2, F22H10.3, F23A7.4, F23A7.5, F23A7.8, F23B12.1, F23B12.4, F23C8.1,
F23C8.11, F23C8.12, F23D12.1, F23D12.11, F23D12.3, F23D12.4, F23D12.7, F23F1.10, F23F1.2, F23F1.5, F23F12.13, F23F12.3, F23G4.1, F23H11.2, F23H11.4, F23H12.3, F23H12.7, F25B3.4, F25B4.8, F25B5.3, F25E2.3, F25E5.1, F25E5.16, F25E5.2, F25E5.5,
F25E5.9, F25F8.1, F25G6.8, F25H2.3, F25H2.4, F25H5.10, F25H5.2, F26A1.14, F26A1.3, F26A1.4, F26A1.6, F26A1.7, F26A1.8, F26A10.2, F26A3.4, F26A3.5, F26A3.7, F26B1.1, F26B1.5, F26B1.8, F26C11.1, F26C11.3, F26C11.4, F26D11.1, F26D11.12,
F26D11.4, F26D2.10, F26D2.3, F26E4.4, F26E4.7, F26F12.2, F26F12.3, F26F12.4, F26F12.5, F26F12.8, F26F2.10, F26F2.11, F26F2.13, F26F2.3, F26F2.5, F26F2.8, F26F4.12, F26F4.2, F26G1.1, F26G1.10, F26G1.11, F26G1.3, F26G5.1, F26H11.4, F26H9.5,
F27B3.7, F27B3.8, F27C1.1, F27C1.11, F27C1.2, F27C1.4, F27C8.2, F27C8.3, F27D4.6, F27D4.8, F27D9.3, F27D9.7, F27E5.5, F27E5.7, F28A10.1, F28A10.10, F28A10.5, F28A10.7, F28A10.9, F28B1.2, F28B1.4, F28B1.5, F28B12.6, F28B3.6, F28B4.1,
F28C1.1, F28C1.3, F28C10.1, F28C10.4, F28C6.10, F28C6.8, F28D1.6, F28E10.1, F28F5.4, F28F8.7, F28G4.2, F28G4.3, F28G4.4, F28H1.1, F28H1.5, F28H6.4, F28H6.6, F28H6.7, F28H7.2, F28H7.8, F29A7.6, F29B9.1, F29B9.11, F29B9.12, F29B9.5,
F29C12.6, F29C6.1, F29D10.1, F29D10.2, F29D10.3, F29F11.20, F29G9.1, F30A10.13, F30A10.14, F30A10.15, F30A10.2, F30A10.3, F30A10.9, F30F8.10, F30F8.9, F30H5.3, F31A3.5, F31A9.2, F31B12.4, F31B9.2, F31B9.4, F31D4.5, F31D4.8, F31D5.6, F31E3.12,
F31E3.6, F31E8.1, F31E8.5, F31E9.6, F31F4.1, F31F4.11, F31F4.17, F31F7.2, F31F7.3, F32A11.1, F32A5.8, F32A7.8, F32B4.1, F32B4.2, F32B4.5, F32B5.2, F32B5.6, F32D1.11, F32D1.3, F32D8.11, F32D8.13, F32D8.14, F32D8.15, F32D8.2, F32D8.3,
F32D8.5, F32D8.8, F32E10.5, F32E10.9, F32G8.2, F32H2.10, F32H2.11, F32H2.6, F32H2.7, F32H2.8, F32H5.1, F33A8.4, F33A8.7, F33C8.2, F33D11.1, F33D11.10, F33D11.6, F33D11.7, F33D4.4, F33E2.10, F33E2.4, F33E2.7, F33H12.1, F33H2.3, F34D10.8,
F34H10.4, F35A5.1, F35A5.2, F35A5.5, F35B12.10, F35B3.1, F35B3.7, F35C11.2, F35C11.3, F35C11.5, F35C11.7, F35C12.3, F35C8.5, F35D2.2, F35D2.6, F35E12.10, F35E2.1, F35E8.1, F35E8.2, F35E8.4, F35E8.9, F35F10.10, F35F10.13, F35F10.4, F35F10.6,
F35F10.7, F35F11.2, F35F11.3, F35G12.5, F35G12.7, F35G2.1, F35G2.3, F35H10.5, F35H10.6, F35H12.1, F35H12.5, F35H12.7, F35H8.12, F35H8.2, F35H8.4, F36A2.10, F36A2.2, F36A2.7, F36A4.11, F36A4.4, F36D1.10, F36D1.12, F36D1.13, F36D1.14, F36D1.9,
F36D3.1, F36D3.14, F36D3.16, F36D3.4, F36D3.5, F36D3.8, F36D4.7, F36F12.4, F36F12.7, F36F2.2, F36G3.1, F36G3.2, F36G9.13, F36H1.11, F36H1.12, F36H12.13, F36H12.14, F36H12.15, F36H12.3, F36H12.4, F36H12.9, F36H2.5, F36H2.6, F36H5.10, F36H5.13,
F36H5.4, F36H5.8, F36H9.2, F36H9.4, F36H9.7, F36H9.8, F37A4.1, F37A4.4, F37A4.5, F37A8.2, F37B12.3, F37B4.10, F37B4.14, F37C12.18, F37C12.21, F37C4.4, F37C4.7, F37D6.3, F37F2.2, F37H8.5, F38A1.11, F38A1.13, F38A1.6, F38A1.8, F38A1.9,
F38A5.6, F38A5.8, F38A6.4, F38A6.5, F38B2.3, F38B6.3, F38B6.4, F38B6.6, F38B6.8, F38B7.2, F38E1.6, F38E11.9, F38E9.1, F38G1.3, F38H4.16, F38H4.3, F39B2.3, F39C12.1, F39D8.3, F39E9.1, F39E9.6, F39E9.7, F39F10.2, F39F10.3, F39F10.4,
F39G3.3, F39G3.4, F39H11.1, F39H12.1, F39H12.3, F39H2.3, F40A3.1, F40A3.3, F40A3.4, F40A3.6, F40A3.7, F40C5.1, F40C5.2, F40E10.5, F40E3.5, F40E3.7, F40F12.3, F40F4.7, F40F8.1, F40F8.3, F40F8.4, F40F8.5, F40F9.10, F40F9.3, F40G12.10,
F40G12.11, F40G12.7, F40G9.12, F40G9.14, F40G9.15, F40G9.18, F40G9.5, F40G9.6, F40G9.7, F40G9.8, F40G9.9, F40H3.1, F40H3.6, F41B4.1, F41B4.3, F41B5.1, F41C3.1, F41C3.6, F41C6.2, F41C6.3, F41C6.4, F41C6.6, F41D3.7, F41D3.8, F41D3.9,
F41D9.2, F41E6.1, F41E6.15, F41E6.5, F41E6.8, F41E7.2, F41F3.8, F41G3.10, F41G3.21, F41G3.3, F41G3.5, F41G3.6, F41G4.5, F41G4.8, F41H10.12, F41H10.3, F41H10.4, F41H10.9, F41H8.1, F42A10.5, F42A10.9, F42A6.5, F42A8.1, F42A9.11, F42A9.6,
F42A9.7, F42A9.9, F42C5.3, F42D1.4, F42E11.3, F42F12.11, F42F12.14, F42G10.1, F42G2.2, F42G2.5, F42G2.7, F42G4.2, F42G4.5, F42G4.6, F42G4.7, F42G8.8, F42H10.3, F42H10.6, F42H11.1, F43C1.5, F43C11.1, F43C11.11, F43C11.4, F43C11.5, F43C11.7,
F43C9.1, F43D2.3, F43E12.1, F43E2.1, F43E2.6, F43G6.8, F43G9.21, F43G9.8, F43H9.4, F44A2.3, F44A6.4, F44A6.5, F44B9.2, F44B9.8, F44B9.9, F44D12.16, F44D12.19, F44D12.6, F44E2.10, F44E2.3, F44E2.9, F44E5.15, F44E5.2, F44E5.4, F44E5.5,
F44E7.12, F44E7.4, F44E7.5, F44E7.7, F44E7.9, F44F4.10, F44F4.15, F44F4.3, F44F4.9, F44G3.7, F44G4.1, F44G4.5, F44G4.6, F44G4.7, F45C12.9, F45D11.14, F45D11.15, F45D11.16, F45D11.5, F45D3.1, F45D3.2, F45E1.1, F45E12.5, F45E12.6, F45E4.18,
F45E6.1, F45F2.10, F45F2.11, F45F2.9, F45G2.8, F45H10.5, F46A8.6, F46A8.7, F46A8.8, F46B3.14, F46B3.23, F46B3.9, F46B6.10, F46B6.5, F46B6.6, F46C3.2, F46C3.6, F46C3.7, F46C5.1, F46C5.10, F46C5.6, F46C5.9, F46C8.1, F46E10.2, F46F11.1,
F46F11.8, F46F2.3, F46F3.3, F46F5.1, F46F5.12, F46F5.13, F46F5.15, F46F5.16, F46F5.4, F46F5.8, F46G10.2, F46G10.4, F46G11.2, F46G11.6, F46H5.4, F46H5.5, F46H5.7, F46H6.5, F47B10.3, F47B10.4, F47B10.8, F47B3.1, F47B3.3, F47B3.6, F47B7.2,
F47B7.6, F47B8.1, F47B8.10, F47B8.18, F47B8.2, F47B8.4, F47B8.5, F47C12.11, F47C12.12, F47C12.8, F47D12.3, F47D12.7, F47D2.11, F47E1.1, F47E1.17, F47E1.2, F47E1.4, F47E1.5, F47F2.3, F47F6.4, F47G3.1, F47G3.3, F47G4.4, F47G6.3, F48A11.2,
F48A9.1, F48A9.2, F48B9.1, F48B9.3, F48B9.8, F48C1.11, F48C1.3, F48C1.5, F48C1.8, F48C1.9, F48C5.2, F48E3.2, F48E3.6, F48E3.9, F48E8.3, F48E8.4, F48F5.6, F48F7.5, F48G7.12, F48G7.13, F49B2.3, F49B2.6, F49C12.1, F49C12.11, F49C12.12,
F49C12.3, F49C12.4, F49C12.6, F49C12.7, F49C5.7, F49D11.2, F49D11.3, F49D11.4, F49E10.2, F49E10.4, F49E11.7, F49E11.8, F49E12.10, F49E12.7, F49E12.8, F49E2.2, F49E2.5, F49E8.6, F49E8.7, F49F1.12, F49F1.14, F49F1.5, F49F1.8, F49F1.9, F49H12.2,
F49H12.3, F49H12.4, F49H6.12, F49H6.15, F49H6.17, F49H6.5, F49H6.8, F52A8.1, F52A8.3, F52B10.3, F52B11.2, F52B5.2, F52C6.12, F52C6.14, F52C6.2, F52C6.3, F52C6.4, F52C9.5, F52D1.2, F52D2.12, F52D2.7, F52E1.2, F52E1.3, F52E10.2, F52E10.3,
F52E10.4, F52E4.5, F52F10.2, F52F12.8, F52G2.3, F52G3.1, F52G3.3, F52G3.4, F52H2.1, F52H2.15, F52H2.3, F53A2.11, F53A3.1, F53A9.1, F53A9.3, F53A9.6, F53A9.7, F53A9.8, F53B1.2, F53B1.8, F53B1.9, F53B2.1, F53B2.5, F53B2.8, F53B6.13,
F53B6.4, F53B6.5, F53B7.4, F53C11.1, F53C3.1, F53C3.11, F53C3.5, F53E10.1, F53E4.2, F53F1.2, F53F1.3, F53F1.4, F53F1.6, F53F10.1, F53F10.8, F53F4.1, F53F4.15, F53F4.16, F53F4.18, F53F4.2, F53F4.4, F53F4.7, F53F8.3, F53F8.5, F53F8.6,
F53G12.11, F53G12.4, F53G2.1, F53G2.2, F53G2.3, F53H1.3, F53H1.4, F53H2.3, F53H4.2, F53H4.4, F53H4.6, F54A3.5, F54B11.7, F54B11.8, F54B3.1, F54B3.4, F54B8.1, F54C1.1, F54C1.6, F54C1.8, F54C8.1, F54C8.6, F54C8.7, F54C9.14, F54C9.3,
F54C9.7, F54C9.9, F54D1.6, F54D10.4, F54D10.7, F54D10.9, F54D11.3, F54D12.2, F54D12.4, F54D12.9, F54D5.17, F54D5.2, F54D5.23, F54D5.3, F54D5.4, F54D5.7, F54D5.9, F54D8.6, F54E12.2, F54E2.1, F54E2.5, F54E4.2, F54E4.4, F54E7.6, F54E7.9,
F54F11.1, F54F12.2, F54F2.6, F54F7.10, F54F7.2, F54F7.6, F54F7.8, F54F7.9, F54H12.2, F54H12.4, F54H12.5, F54H12.7, F55A11.1, F55A11.4, F55A11.6, F55A11.8, F55A12.2, F55A12.6, F55A3.2, F55A4.3, F55A4.4, F55B11.2, F55B11.3, F55B12.2, F55C12.2,
F55C9.11, F55D1.1, F55D12.5, F55D12.6, F55E10.1, F55E10.5, F55F1.2, F55F10.1, F55F3.4, F55F8.2, F55F8.7, F55F8.8, F55G1.1, F55G1.15, F55G11.10, F55G11.2, F55G11.6, F55G11.7, F55G11.8, F55G7.3, F55G7.4, F55H12.3, F55H12.4, F55H12.7, F55H2.5,
F56A11.4, F56A11.5, F56A11.6, F56A4.10, F56A4.11, F56A4.2, F56A4.3, F56A4.6, F56A8.4, F56A8.5, F56A8.9, F56B3.11, F56B3.4, F56B6.6, F56C11.3, F56C3.3, F56C3.4, F56C3.5, F56C3.7, F56C3.9, F56C9.10, F56C9.3, F56C9.6, F56D1.1, F56D2.3,
F56D2.5, F56D5.6, F56D5.9, F56D6.11, F56D6.12, F56D6.13, F56D6.14, F56D6.6, F56D6.8, F56F10.2, F56F11.2, F56F11.4, F56F4.8, F56G4.6, F56H1.10, F56H1.3, F56H11.2, F56H6.1, F56H6.13, F56H6.2, F56H9.2, F56H9.6, F57A10.4, F57A8.10, F57A8.6,
F57B1.1, F57B1.5, F57B1.6, F57B1.8, F57B1.9, F57B9.3, F57B9.8, F57C12.2, F57C2.5, F57C7.4, F57E7.2, F57E7.4, F57F4.1, F57F4.2, F57G12.2, F57G4.1, F57G4.10, F57G8.7, F57G9.3, F57G9.7, F58A3.3, F58A3.4, F58A4.1, F58A4.2, F58A6.1,
F58A6.9, F58B3.6, F58B4.2, F58B4.5, F58B6.1, F58D12.3, F58D12.5, F58D2.5, F58D5.3, F58D5.5, F58D5.6, F58D5.7, F58D5.9, F58E1.13, F58E2.2, F58E2.4, F58E2.5, F58E6.11, F58E6.13, F58E6.4, F58E6.5, F58E6.6, F58E6.8, F58F12.1, F58F12.2,
F58F6.5, F58F9.1, F58F9.11, F58F9.4, F58F9.6, F58F9.8, F58F9.9, F58G1.13, F58G1.2, F58G1.3, F58G1.7, F58G1.8, F58G1.9, F58G6.3, F58H10.1, F58H7.1, F59A1.13, F59A1.15, F59A2.2, F59A2.5, F59A3.10, F59A3.13, F59A3.2, F59A6.10, F59A6.12,
F59A6.3, F59A6.4, F59A7.11, F59A7.12, F59A7.2, F59A7.7, F59B1.2, F59B1.4, F59B1.6, F59B10.5, F59B10.6, F59B2.12, F59B2.14, F59B8.1, F59C12.4, F59C6.12, F59C6.16, F59C6.3, F59D12.2, F59D6.1, F59E11.2, F59E11.5, F59E11.6, F59E12.3, F59E12.9,
F59F3.6, F59F5.3, F59F5.4, F59F5.5, F59F5.7, F59H6.14, F59H6.2, faah-5, fah-1, fahd-1, famp-1, fan-1, far-2, far-3, far-4, far-5, far-7, far-8, fard-1, farl-11, fars-1, fars-2, fask-1, fat-2, fat-4,
fat-6, fat-7, fath-1, fau-1, fax-1, faxc-2, fbf-2, fbl-1, fbn-1, fbp-1, fbxa-1, fbxa-10, fbxa-100, fbxa-101, fbxa-102, fbxa-107, fbxa-111, fbxa-112, fbxa-115, fbxa-120, fbxa-127, fbxa-128, fbxa-131, fbxa-133, fbxa-135,
fbxa-136, fbxa-137, fbxa-139, fbxa-140, fbxa-141, fbxa-142, fbxa-144, fbxa-147, fbxa-148, fbxa-15, fbxa-150, fbxa-152, fbxa-155, fbxa-157, fbxa-159, fbxa-16, fbxa-161, fbxa-163, fbxa-164, fbxa-165, fbxa-166, fbxa-167, fbxa-169, fbxa-17, fbxa-171,
fbxa-176, fbxa-178, fbxa-179, fbxa-18, fbxa-183, fbxa-19, fbxa-190, fbxa-192, fbxa-194, fbxa-195, fbxa-197, fbxa-199, fbxa-2, fbxa-200, fbxa-201, fbxa-202, fbxa-203, fbxa-206, fbxa-210, fbxa-213, fbxa-214, fbxa-216, fbxa-22, fbxa-220, fbxa-221,
fbxa-224, fbxa-24, fbxa-36, fbxa-37, fbxa-38, fbxa-40, fbxa-41, fbxa-43, fbxa-44, fbxa-45, fbxa-46, fbxa-47, fbxa-48, fbxa-50, fbxa-53, fbxa-54, fbxa-56, fbxa-6, fbxa-62, fbxa-63, fbxa-64, fbxa-65, fbxa-66, fbxa-69, fbxa-7,
fbxa-73, fbxa-75, fbxa-76, fbxa-77, fbxa-78, fbxa-8, fbxa-81, fbxa-83, fbxa-84, fbxa-85, fbxa-88, fbxa-89, fbxa-91, fbxa-92, fbxa-94, fbxa-97, fbxa-98, fbxa-99, fbxb-100, fbxb-102, fbxb-105, fbxb-106, fbxb-108, fbxb-11, fbxb-111,
fbxb-114, fbxb-119, fbxb-17, fbxb-18, fbxb-2, fbxb-24, fbxb-25, fbxb-26, fbxb-28, fbxb-29, fbxb-31, fbxb-33, fbxb-36, fbxb-37, fbxb-38, fbxb-39, fbxb-42, fbxb-43, fbxb-44, fbxb-46, fbxb-47, fbxb-48, fbxb-49, fbxb-50, fbxb-53,
fbxb-54, fbxb-56, fbxb-57, fbxb-58, fbxb-59, fbxb-60, fbxb-61, fbxb-63, fbxb-66, fbxb-67, fbxb-68, fbxb-69, fbxb-7, fbxb-70, fbxb-72, fbxb-74, fbxb-75, fbxb-78, fbxb-79, fbxb-8, fbxb-81, fbxb-85, fbxb-86, fbxb-87, fbxb-88,
fbxb-9, fbxb-90, fbxb-92, fbxb-93, fbxb-95, fbxb-96, fbxc-14, fbxc-19, fbxc-23, fbxc-24, fbxc-25, fbxc-28, fbxc-29, fbxc-31, fbxc-32, fbxc-33, fbxc-34, fbxc-37, fbxc-39, fbxc-44, fbxc-45, fbxc-48, fbxc-49, fbxc-51, fbxc-52,
fbxc-53, fbxc-54, fbxc-58, fbxc-7, fbxl-2, fbxl-3, fbxl-4, fbxl-5, fdgt-1, fdgt-2, fdps-1, fdx-2, fem-1, fem-3, fer-1, ferl-1, fhip-1, fhod-1, fig-1, fil-1, fip-2, fip-3, fip-4, fip-5, fip-7,
fipr-10, fipr-12, fipr-14, fipr-15, fipr-16, fipr-17, fipr-18, fipr-19, fipr-20, fipr-21, fipr-22, fipr-23, fipr-26, fipr-27, fipr-28, fipr-29, fipr-3, fipr-7, fipr-8, fis-1, fitm-2, fkb-1, fkb-3, fkb-5, fkb-7,
fkh-3, fkh-4, fkh-5, fkh-6, fkh-7, fkh-9, flad-1, flap-1, flcn-1, fld-1, flh-1, flh-2, fli-1, flor-1, flp-12, flp-14, flp-15, flp-16, flp-20, flp-22, flp-23, flp-24, flp-27, flp-28, flp-3,
flp-34, flp-4, flp-5, flp-7, flp-9, flr-1, flr-4, flwr-1, fmo-1, fmo-2, fmo-3, fmo-5, fnci-1, fnip-2, fnta-1, fntb-1, folt-1, fos-1, fre-1, frg-1, frh-1, frk-1, frl-1, frm-1, frm-4,
frm-5.1, frm-5.2, frpr-10, frpr-11, frpr-12, frpr-13, frpr-14, frpr-16, frpr-17, frpr-2, frpr-3, frpr-4, frpr-7, frpr-8, fshr-1, fsn-1, ftn-2, ftr-1, fubl-4, fut-1, fut-2, fut-3, fut-5, fut-8, fzo-1,
fzr-1, gab-1, gad-1, gadr-3, gadr-4, gale-1, galt-1, gana-1, gap-1, gap-2, gap-3, gar-2, gar-3, gars-1, gas-1, gasr-8, gba-2, gba-3, gbas-1, gcc-1, gck-1, gck-2, gcl-1, gcn-1, gcn-2,
gcna-1, gcp-2.1, gcp-2.3, gcs-1, gcsh-1, gcsh-2, gcst-1, gcy-1, gcy-11, gcy-12, gcy-13, gcy-14, gcy-18, gcy-2, gcy-22, gcy-29, gcy-31, gcy-33, gcy-35, gcy-6, gcy-7, gcy-8, gcy-9, gda-1, gda-2,
gegf-1, gei-1, gei-6, gem-4, ges-1, gex-5, gfat-1, gfat-2, gfi-2, gfl-1, gfm-1, gid-1, gid-2, gid-7, gid-8, gip-1, gip-2, gkow-1, glam-2, glam-3, glb-10, glb-11, glb-14, glb-18, glb-19,
glb-20, glb-23, glb-24, glb-28, glb-29, glb-31, glb-32, glb-34, glb-4, glb-5, glb-6, glb-7, glc-3, glc-4, glct-1, glct-2, glct-5, glct-6, gld-1, gld-3, gld-4, gldc-1, gldi-1, gldi-10, gldi-4,
gldi-6, gldi-7, gldi-9, glf-1, glh-2, glh-3, glit-1, gln-1, gln-5, glna-2, glo-1, glo-2, glo-4, glod-4, glr-10, glr-4, glr-5, glr-6, glr-7, glr-8, glr-9, glrx-22, glrx-5, gls-1, glt-1,
glt-4, glt-5, gly-1, gly-10, gly-13, gly-14, gly-15, gly-16, gly-18, gly-19, gly-20, gly-5, gly-7, gmd-2, gmeb-1, gmn-1, gna-1, gna-2, gnrr-3, gnrr-7, goa-1, gob-1, golg-4, golg-5, gon-14,
gon-2, gon-4, gop-3, gopc-1, gos-28, got-1.2, got-2.2, gpa-10, gpa-11, gpa-12, gpa-15, gpa-16, gpa-17, gpa-2, gpa-5, gpa-6, gpa-9, gpap-1, gpb-1, gpc-2, gpch-1, gpcp-2, gpd-1, gpd-2, gpd-3,
gpd-4, gpdh-2, gpdh-3, gphr-2, gpi-1, gplb-1, gpn-1, gpr-2, gpx-1, gpx-6, gpx-8, grd-11, grd-12, grd-13, grd-14, grd-15, grd-5, grd-8, grd-9, grk-2, grl-1, grl-13, grl-15, grl-16, grl-18,
grl-2, grl-22, grl-23, grl-25, grl-26, grl-27, grl-31, grl-4, grl-5, grl-6, grl-8, grl-9, grld-1, grp-1, grsp-1, grsp-3, grsp-4, grwd-1, gskl-2, gsnl-1, gsp-1, gsp-4, gspd-1, gsr-1, gss-1,
gst-10, gst-11, gst-12, gst-15, gst-17, gst-19, gst-2, gst-21, gst-23, gst-24, gst-27, gst-3, gst-30, gst-32, gst-35, gst-36, gst-37, gst-38, gst-4, gst-42, gst-6, gst-7, gst-9, gstk-1, gsto-1,
gsto-2, gtap-1, gtap-2, gtbp-1, gtf-2E2, gtf-2F1, gtf-2F2, gtf-2H1, gtf-2H2C, gtf-2H3, gtf-2H4, gtl-2, gtnt-1, gtnt-10, gtnt-11, gtnt-12, gtnt-14, gtnt-16, gtnt-17, gtnt-18, gtnt-19, gtnt-2, gtnt-20, gtnt-21, gtnt-24,
gtnt-25, gtnt-26, gtnt-27, gtnt-28, gtnt-3, gtnt-30, gtnt-32, gtnt-33, gtnt-34, gtnt-35, gtnt-36, gtnt-37, gtnt-39, gtnt-4, gtnt-41, gtnt-43, gtnt-44, gtnt-46, gtnt-48, gtnt-5, gtnt-50, gtnt-51, gtnt-52, gtnt-53, gtnt-54,
gtnt-56, gtnt-57, gtnt-58, gtnt-7, gtnt-8, gtnt-9, gtr-1, gtsf-1, guk-1, gur-5, gvd-1, H01G02.4, H01M10.1, H01M10.2, H02F09.2, H02F09.3, H03A11.2, H03E18.1, H03G16.1, H03G16.5, H04D03.4, H04D03.6, H04J21.1, H04M03.11, H04M03.12,
H04M03.3, H05C05.1, H05C05.2, H05C05.3, H05O09.3, H06A10.1, H06H21.11, H06H21.8, H06I04.5, H06I04.6, H08J11.2, H08M01.1, H09F14.1, H10D12.2, H10E21.5, H11E01.2, H11E01.3, H12D21.10, H12D21.2, H12D21.9, H12I13.2, H12I13.3, H12I13.5, H12I13.6, H12I19.115,
H12I19.116, H13N06.2, H13N06.7, H14A12.3, H14A12.5, H14E04.3, H14N18.4, H18N23.2, H20E11.2, H20J04.1, H20J04.4, H20J04.6, H23L24.1, H23N18.5, H23N18.6, H24K24.2, H25K10.1, H25P06.5, H27A22.1, H27M09.5, H28G03.2, H29C22.1, H31B20.1, H31B20.2, H31G24.3,
H32K16.2, H34I24.1, H34I24.2, H35B03.2, H35N09.1, H37A05.2, H38K22.4, H38K22.6, H40L08.1, H40L08.2, H40L08.3, H41C03.1, H41C03.2, H41C03.3, H43E16.1, hacd-1, hacl-1, haf-1, haf-2, haf-4, haf-6, haf-7, haf-8, hal-3, ham-1,
ham-3, haps-1, har-1, har-2, hars-1, hat-1, hbl-1, hcf-1, hch-1, hcp-1, hcp-2, hcp-3, hda-1, hda-11, hda-2, hda-3, hda-4, hdl-1, hecw-1, hen-1, henn-1, her-1, herc-1, herd-1, heri-1,
hex-1, hex-2, hex-3, hex-5, hgap-2, hgo-1, hgrs-1, hic-1, hid-1, hif-1, hil-1, hil-2, hil-4, hil-5, hil-6, hil-7, hil-8, him-10, him-14, him-18, him-19, him-5, him-8, hinf-1, hip-1,
hir-1, hira-1, his-12, his-15, his-24, his-31, his-32, his-35, his-37, his-38, his-39, his-40, his-41, his-42, his-43, his-44, his-48, his-61, his-62, his-67, his-68, his-69, his-70, his-73, hizr-1,
hlb-1, hlh-11, hlh-12, hlh-19, hlh-2, hlh-27, hlh-28, hlh-29, hlh-3, hlh-32, hlh-33, hlh-34, hmg-1.1, hmg-11, hmg-12, hmg-20, hmg-4, hmg-5, hmg-6, hmit-1.2, hmit-1.3, hmp-1, hmp-2, hmr-1, hnd-1,
homt-1, hop-1, hot-9, hpa-2, hpd-1, hpl-1, hpl-2, hpo-12, hpo-13, hpo-15, hpo-27, hpo-33, hpo-37, hpo-40, hpo-6, hpo-7, hpo-8, hprt-1, hrde-1, hrde-2, hrde-4, hrdl-1, hrg-1, hrg-11.2, hrg-11.3,
hrg-11.4, hrg-13, hrg-14, hrg-5, hrg-6, hrg-7, hrg-9, hrpf-1, hrpk-1, hrpk-2, hrpl-1, hrpr-1, hsd-2, hsd-3, hsf-1, hsf-2, hsp-110, hsp-16.2, hsp-16.20, hsp-16.41, hsp-25, hsp-43, hsp-6, hsp-70, hsp-75,
hsp-90, hsr-9, hst-1, hst-2, hst-3.1, hst-3.2, hst-6, htip-2, htp-2, htrl-1, htz-1, hum-2, hum-4, hum-8, hus-1, hut-1, hxk-1, hxk-2, hyl-1, hyl-2, hzl-1, iars-1, iars-2, icd-2, icln-1,
icmt-1, icp-1, icpp-55, idh-1, idh-2, idpa-1, idpa-2, idpa-3, idpb-1, idpb-2, idpb-4, idpc-1, idpc-3, idpc-4, idpp-1, idpp-11, idpp-14, idpp-16, idpp-2, idpp-3, idpp-5, idpp-6, ifa-1, ifb-1, ifbp-1,
ifc-1, ifc-2, ifd-1, ifd-2, ife-3, iff-1, iff-2, iffb-1, ifg-1, ifo-1, ift-139, ift-20, ift-43, ift-74, ift-81, ifta-1, ify-1, igdb-1, igdb-3, igeg-1, igeg-2, iglr-1, iglr-2, iglr-3, ikb-1,
ile-2, ilkp-1, ilys-2, ilys-3, ima-2, ima-3, imb-2, imb-3, immp-2, imp-1, imp-2, imph-1, inf-1, inft-2, ing-3, inpp-5K, ins-10, ins-11, ins-13, ins-14, ins-17, ins-18, ins-2, ins-20, ins-22,
ins-23, ins-27, ins-29, ins-3, ins-33, ins-34, ins-38, ins-39, ins-5, ins-7, ins-8, ins-9, insc-1, ints-1, ints-11, ints-13, ints-2, ints-3, ints-4, ints-5, ints-7, inx-1, inx-11, inx-13, inx-14,
inx-16, inx-17, inx-18, inx-2, inx-3, inx-5, inx-6, inx-8, inx-9, ipla-2, ipla-3, ipla-4, ipla-5, ipla-6, ipmk-1, ipp-5, ippk-1, irg-3, irg-5, irg-6, irg-8, irld-10, irld-13, irld-14, irld-16,
irld-2, irld-20, irld-21, irld-22, irld-23, irld-25, irld-26, irld-27, irld-29, irld-3, irld-30, irld-31, irld-32, irld-36, irld-37, irld-38, irld-40, irld-41, irld-42, irld-44, irld-49, irld-5, irld-51, irld-52, irld-55,
irld-56, irld-58, irld-6, irld-60, irld-62, irld-65, irld-66, irld-7, irld-9, irx-1, iscu-1, isp-1, ist-1, istr-1, isw-1, isy-1, itm-2, itr-1, itsn-1, itx-1, ivd-1, ivns-1, jac-1, jamp-1, jbts-14,
JC8.4, jip-1, jkk-1, jmjd-2, jmjd-3.2, jmjd-3.3, jmjd-4, jmjd-5, jnk-1, josd-1, jtr-1, jud-4, jun-1, K01A12.2, K01A12.3, K01A12.4, K01A2.10, K01A2.12, K01A2.5, K01A2.6, K01A2.9, K01A6.4, K01A6.5, K01B6.3, K01B6.4,
K01C8.2, K01D12.15, K01D12.7, K01D12.8, K01F9.2, K01G12.3, K01H12.4, K02A2.5, K02A6.3, K02B12.2, K02B7.3, K02B9.3, K02C4.5, K02D10.2, K02D10.4, K02D10.8, K02D3.1, K02E10.4, K02E10.5, K02E10.6, K02E10.7, K02E11.11, K02E11.3, K02E11.4, K02E11.6,
K02E11.7, K02E2.6, K02E2.7, K02E7.11, K02E7.4, K02F2.5, K02F6.1, K02F6.3, K02F6.6, K02G10.15, K02G10.5, K02H11.9, K03A1.4, K03A11.5, K03B4.1, K03B4.2, K03B8.4, K03B8.6, K03B8.8, K03C7.3, K03H1.11, K03H1.13, K03H1.9, K03H6.1, K03H9.1,
K03H9.3, K04A8.2, K04A8.3, K04C1.2, K04C1.5, K04C2.2, K04C2.5, K04C2.7, K04E7.1, K04F1.8, K04F1.9, K04F10.1, K04G11.1, K04G11.3, K04G2.10, K04G2.9, K04H8.2, K04H8.3, K05B2.2, K05B2.4, K05C4.10, K05C4.3, K05C4.5, K05C4.7, K05C4.8,
K05C4.9, K05D4.9, K05F1.1, K05F1.10, K05F1.9, K05F6.10, K05F6.14, K05F6.4, K05G3.1, K06A1.2, K06A4.6, K06A4.7, K06A9.2, K06B4.15, K06B4.4, K06C4.7, K06H6.1, K06H6.2, K06H6.5, K06H6.6, K06H7.1, K06H7.7, K06H7.8, K07A1.1, K07A1.10,
K07A1.15, K07A1.17, K07A1.20, K07A1.3, K07A1.6, K07A12.1, K07A12.5, K07A12.8, K07A3.3, K07B1.4, K07B1.7, K07C11.10, K07C11.7, K07C5.2, K07C5.3, K07D4.2, K07D4.4, K07D4.6, K07E1.1, K07E3.1, K07E3.2, K07F5.12, K07F5.15, K07F5.17, K07F5.8,
K07G6.1, K07H8.11, K07H8.2, K07H8.5, K07H8.8, K08A2.2, K08B12.1, K08B12.3, K08B4.5, K08B5.1, K08B5.2, K08C7.7, K08C9.10, K08C9.6, K08C9.7, K08C9.9, K08D10.10, K08D10.13, K08D10.14, K08D10.9, K08D8.1, K08D8.10, K08D8.11, K08D8.12, K08D8.2,
K08D8.3, K08D8.5, K08D8.6, K08D8.9, K08D9.5, K08D9.9, K08E4.2, K08E4.3, K08E4.4, K08E4.8, K08E5.1, K08E5.6, K08E7.4, K08E7.5, K08E7.6, K08F4.3, K08F9.3, K08F9.4, K08H10.10, K08H10.6, K08H2.10, K08H2.4, K08H2.5, K09B11.4, K09B11.5,
K09B3.1, K09C4.1, K09C4.10, K09C4.2, K09C4.4, K09C4.6, K09C4.7, K09C4.9, K09C6.10, K09C6.2, K09C6.6, K09C6.7, K09C6.9, K09C8.2, K09C8.7, K09C8.8, K09D9.1, K09D9.12, K09D9.3, K09E2.1, K09E2.3, K09E3.7, K09E9.4, K09E9.7, K09F5.1,
K09F6.10, K09F6.3, K09F6.5, K09F6.6, K09F6.7, K09F6.9, K09G1.1, K09G1.3, K09H11.10, K09H11.11, K09H11.4, K09H11.9, K09H9.7, K09H9.9, K10B2.4, K10B3.5, K10B4.1, K10C2.6, K10C2.7, K10C3.5, K10C8.4, K10C9.1, K10C9.4, K10C9.7, K10D11.4,
K10D11.5, K10D11.7, K10D2.5, K10D2.8, K10D3.4, K10D3.6, K10D3.8, K10D6.3, K10F12.6, K10G4.3, K10G4.5, K10G9.2, K10H10.13, K10H10.4, K10H10.5, K10H10.9, K11C4.1, K11D12.13, K11D12.8, K11D2.1, K11D2.4, K11E4.1, K11E4.6, K11E8.7, K11G12.6,
K11G9.5, K11H12.10, K11H12.3, K11H12.4, K11H12.5, K11H12.7, K11H3.2, K11H3.3, K11H3.4, K11H3.5, K11H3.8, K12B6.9, K12C11.1, K12C11.3, K12C11.5, K12C11.7, K12D12.4, K12D12.5, K12D9.1, K12G11.6, K12H4.3, K12H4.5, K12H4.6, K12H6.12, K12H6.2,
K12H6.6, K12H6.9, kal-1, kars-1, kat-1, kbp-2, kbp-4, kbp-5, kbrl-1, kcc-1, kcmf-1, kcnl-1, kcnl-2, kel-1, kel-10, kel-20, kel-3, ketn-1, kgb-1, kin-1, kin-14, kin-15, kin-16, kin-18, kin-2,
kin-20, kin-3, kin-30, kin-31, kin-32, kin-33, kin-36, kin-4, kin-6, kin-9, klc-2, kle-2, klf-1, klf-2, klf-3, klp-10, klp-11, klp-12, klp-15, klp-16, klp-18, klp-3, klp-6, klp-7, klu-1,
klu-2, kmo-1, knl-1, knl-2, kola-2, kola-3, kola-4, kqt-1, kqt-2, kqt-3, kreg-1, kri-1, krr-1, ksr-1, kup-1, kvs-2, kvs-3, laat-1, lab-1, lact-1, lact-3, lact-4, lact-8, lam-1, lam-2,
lap-1, larp-1, larp-5, lars-2, latd-1, lbp-1, lbp-2, lbp-3, lbp-4, lbp-6, lbp-8, lbp-9, lcmt-1, ldb-1, ldh-1, ldp-1, lea-1, lec-11, lec-12, lec-5, lec-6, lec-7, lec-8, lelo-1, lelo-3,
lem-3, lem-4, leo-1, lep-2, let-19, let-2, let-23, let-268, let-363, let-383, let-391, let-4, let-413, let-418, let-49, let-504, let-526, let-611, let-630, let-653, let-70, let-711, let-721, let-754, let-756,
let-765, let-805, let-99, lev-10, lev-9, lex-1, lfe-2, lfi-1, lgc-1, lgc-12, lgc-13, lgc-14, lgc-15, lgc-16, lgc-17, lgc-19, lgc-24, lgc-25, lgc-26, lgc-29, lgc-31, lgc-32, lgc-33, lgc-4, lgc-40,
lgc-41, lgc-42, lgc-46, lgc-47, lgc-5, lgc-50, lgc-51, lgc-52, lgc-53, lgc-54, lgc-57, lgc-6, lgc-7, lgc-8, lgg-1, lgg-2, lgg-3, lgl-1, lgmn-1, lgx-1, lhfp-4, lhgd-1, lid-1, lido-1, lido-12,
lido-13, lido-15, lido-16, lido-17, lido-3, lido-5, lido-7, lido-8, lido-9, lim-7, lim-8, lim-9, lin-1, lin-11, lin-13, lin-15A, lin-17, lin-18, lin-2, lin-24, lin-25, lin-29, lin-31, lin-33, lin-37,
lin-38, lin-40, lin-42, lin-46, lin-49, lin-52, lin-53, lin-54, lin-56, lin-65, lin-66, lin-8, lin-9, linc-1, linc-114, linc-121, linc-29, linc-97, lipl-1, lipl-2, lipl-3, lipl-5, lipl-7, lipl-8, lips-15,
lips-16, lips-17, lips-5, lips-6, lips-8, lips-9, lipt-1, lir-2, lir-3, lis-1, lit-1, lmd-1, lmd-5, lmn-1, lmp-2, lmtr-2, lmtr-3, lmtr-5, lnkn-1, lon-1, lon-2, lon-3, lon-8, lonp-1, lonp-2

Transcription factor: mab-3 (Protein male abnormal 3)
